Organism: Homo sapiens
Source: miEAA, miRWalk GO mature

microRNAs (7):
hsa-miR-335-5p hsa-let-7f-5p hsa-miR-484 hsa-miR-26b-5p hsa-miR-34a-5p hsa-miR-124-3p hsa-miR-98-5p

microRNA set: GO0045745 positive regulation of g protein coupled receptor protein signaling pathway
